MP_CATARACT
Mus musculus, MSigDB 2026.2.Mm, Mammalian Phenotype Ontology

complete or partial opacity of the lens

Exact source: MP:0001304

Members (487):
Prpf40a, Lsm1, Ell2, Lim2, Mylk4, Mcph1, Gpsm2, Gulo, Phkg1, Atraid, Ccdc146, Dctn5, Arap3, Zc3h11a, Uqcrb, Cxcr4, Herc1, Yap1, Rcn1, Brip1, Rrbp1, Pdp2, Srr, Trp53inp2, Nup210,
Ccn3, Cep135, Ndfip2, Tbc1d20, Mthfsl, Eef1akmt2, Fbrs, Faim2, Shank1, Maf, Cthrc1, Oplah, Mrpl18, Ndufs1, Wars1, Six5, Pllp, Ggt1, Pdcd7, Prss8, Adam17, Crygf, Macrod1, Ercc2, Tpk1,
Pank4, Stim1, Il9, Dusp8, Tomm40, Eif3f, Ehd1, Ppia, Cdk2ap2, Pitx2, Gm10851, Ggps1, Meis1, Gja1, Sptlc3, Tdrd7, Oprl1, Cbr1b, Cdkn1c, Hacd3, Lctl, Reps2, Mip, Cryge, Thbs2,
Cdc14b, Galnt13, Pcbd1, Mtap, Nr6a1, Scrn3, Alx4, Mmp2, Celsr1, Plxna4, Lpar1, Me3, Acoxl, Sowaha, S100a3, Chsy1, Mipol1, Casp3, Zswim6, Spz1, Eloa, Baat, Trav1, Champ1, Rab18,
Cd36, Col4a2, Casr, Trim13, Taar8b, Kat8, Tulp2, Rab3gap2, Cdk5rap3, Ptprk, Nt5c3, Pja1, Atg4b, Eef1d, Bltp1, Dhx15, Gnptg, Trmt9b, AA986860, Srebf2, Hnf4a, Rbm20, Mitf, Grik3, Cth,
Greb1l, Golga1, Slc10a1, Adamts12, Agap1, Epc2, Bmal1, Grip1, Eid2, Mettl5, Stx2, Septin14, Gja8, Clptm1l, Pah, Gbf1, Gdi2, Tafa1, Plcb1, Thsd7a, Adamts6, Bzw1, Cdc14a, Foxc2, Stat4,
Gnpat, Tbx3, Myo15a, Bmpr1b, Col16a1, Aldh1l1, Dmd, Ncoa6, Pi16, Serpinb2, Cryba2, Galk2, Cryab, Braf, Stim2, Zbtb10, Adamts14, Abcg8, Atg14, Cartpt, Tnfrsf11b, Gje1, Hyal6, Gpr161, Myh9,
Prc1, Taar8c, Pax6, Nsdhl, Mmp13, Slc2a5, Eppin, Sh3pxd2b, Kynu, Fkbp4, Septin2, Osbpl10, Nhs, Grik5, Creb3l2, Rbm25, Il1r1, Lins1, Col4a4, 2610008E11Rik, Rtn4rl2, Edar, Tmem225, Mllt3, Cln8,
Adamtsl4, Mast3, Vps13b, Neurod2, Asic3, Grm6, 2610028H24Rik, Nthl1, Il9r, Cdc37l1, Ctnnb1, Tgds, Shisa7, Hagh, Selenof, Nt5e, Usp42, Dock5, Mbnl1, Lcp2, Fgfr1op2, Agl, Aptx, Crygd, Pramel13,
Il1a, Bfsp2, Rnpepl1, Fa2h, Cyp7a1, Adgrl4, Abcd1, Cbr2, Paqr5, Apcdd1, Akap13, Mei4, Ap1g1, Sprtn, Nrcam, Abhd11, Il36rn, Cpa2, Bub1b, Elovl5, Ucp1, Raf1, Hsd17b4, Bin3, Rgn,
Nubp1, Cap2, Dnase1l2, Ggta1, Pdhx, Me2, Kirrel1, Slc44a3, Camsap3, Casp2, Tpm2, Gnptab, Arhgap8, Spns2, Ints15, Trmt10a, Mc5r, Rnf157, Sema3f, Prmt3, Sema4d, Plac8, Crmp1, Crygb, Dsg1b,
Ap3b1, Tmem185b, Tmem278, Zfp182, Tspan32, Ndrg1, Dstn, Mlh1, Hsf4, Gpx1, a, Mapk6, Col4a1, Cdh7, Spryd3, Fam216a, Abl1, Rab35, Pdss2, Ror2, Sarnp, Arvcf, Egfr, Cyb561a3, Cyb5r3,
Cyba, Zdhhc14, Ndufs4, Chchd2, Ssr1, Gmnn, Rps6ka1, Slc17a8, Myo10, Alas1, Slit2, Topors, Frmd6, Crygc, P2rx7, Dnase2b, Adamts18, Slfn14, Capza1, Tmem145, Scamp2, Agps, Slc30a4, Enpp1, Foxe3,
Ndufa8, Clca2, Zfp605, Tbc1d8, Ckap4, Spata24, Snd1, Chordc1, Tcf7, Katnal1, Pcnt, Fbxo5, Lss, Gng12, Zbtb16, Actg2, S100a1, Bmp4, Dnase1l3, Bcorl1, Bcar3, Pla2g10, Atn1, Kctd1, Pfkm,
Cryga, Hs2st1, Rb1, Zfp469, Sgo1, Hpse2, Rpl24, Cib3, Ubash3a, Cryba1, Nifk, Osbpl8, Got2, Gapdh, Fam135a, Sptan1, Cenpe, Nell1, Msh3, Rarb, Cd7, Traf7, Epha2, Nol3, Serping1,
Oat, Gzf1, Sparc, Pdlim7, Trpm3, Zscan5b, Cstf3, Vcpip1, Miga1, Slc20a2, Ppat, Mon1a, Calcoco1, Pcnx2, Spred2, Rps9, Uap1, Mapt, Zic3, Pdss1, Ifngr1, Gne, Atp1b1, Capn12, Zfp334,
Tgfa, Cdkl4, Disc1, Ednra, Bfsp1, Cerkl, Trmt2a, Gna15, Cfap206, Foxc1, Nat2, Sord, Ptpn18, Kif13a, Efna5, Sipa1l3, Hpdl, Lmcd1, Loxl1, Cryaa, Vps4a, Rev3l, Yae1d1, Il25, Fdx1,
Ipo8, Lgr4, Kcng1, Jak3, Pudp, Tle3, Fabp3, Taar3, Rit1, Pex7, St8sia6, Mcts1, Xdh, Crygs, Arf3, Fyco1, Ccdc59, Nsun2, Chd7, Cdkn2a, Fam162a, Bms1, Prmt9, Tbce, Uggt1,
Slc37a2, Cacna2d2, Capn15, Cpox, Arv1, Zfp92, Angptl1, Ppfibp2, Qars1, Dner, Hip1, Ccdc25, Gja3, Cyp4f14, Zscan10, Hmcn1, Polr1c, Katnip, Cpsf7, Taok1, Bex3, Fgf9, Acox3, Eif2s1, Prpf39,
St6galnac3, Crybb2, Rbm10, Prkab1, Aff1, Sphk1, Bag5, Brd4, Fah, Fyb1, Nosip, Nutf2
